# CIC (capicua transcriptional repressor)

Organism: Homo sapiens
Source: ChEA3 tissue library, circulatory
Content: genes co-expressed with the factor in samples of this tissue

Co-expressed genes (300):
ZMIZ2, PIP5K1C, CASKIN2, MARK4, ULK1, DAB2IP, TSC2, BCAM, RFX1, RNF44, MLXIP, HDAC7, ATXN2L, PRR12, ATN1, WDTC1, DYRK1B, SELENON, MED15, ARHGAP23, PTPN23, TSPAN11, FIGNL2, TTYH3, ZNF358,
PACS2, MBOAT7, ZSWIM8, MTSS2, PSKH1, CDH24, REC8, BAG6, BAHD1, NHSL3, FHIP2B, KMT2B, CLCN7, CNOT3, MTA1, TMEM79, VWCE, ERF, CPSF1, GGA3, TMEM94, PIDD1, DENND4B, SYMPK, CCDC97,
SPPL2B, MINK1, WDR24, TGFB1, HDAC10, TLE3, COL18A1, MBD6, PBX2, NHERF2, PLXNB3, MLLT1, PRRC2A, ADAMTS7, TRAF7, TSPAN9, PNPLA2, ZNF467, DOCK6, ZNF512B, CRAMP1, CARM1, PCGF2, PCNX3, ZNF219,
LTBP3, SLC25A6, MGRN1, CPLX1, DOK3, CMIP, DLG4, TBKBP1, ANGEL1, JAG2, SH3GL1, PNPLA6, PLCD3, AC009336.19, SHANK3, NCKAP5L, BBC3, GRAMD1A, CSNK1D, CLDN15, MAP2K7, WFS1, FBXL7, EEF2, DNM2,
FBRS, ZBTB12, SOX13, MAP3K11, RAB11FIP3, MATCAP1, ZDHHC8, PXN, RARA, MEF2D, GRIK5, PRMT2IP, FBXO10, ZNF629, CHERP, RAPGEF1, AC255361.1, DNAJC4, PRKAR1B, SETD1A, MEX3A, ZSWIM4, RAI1, UPF1, FOXO6,
TOX2, EFCC1, REPIN1, EPAS1, RP11-949J7.8, PRKD2, FGD1, SLC12A9, SMARCA4, PLTP, RANBP10, C1orf226, GTPBP1, PWWP2B, ZNF710, PHF2, MVB12B, MLLT6, ARAP3, LRCH4, NKIRAS2, GPR162, RPL28, ZBTB45, NAA60,
BRD3, POM121, NFATC1, C20orf96, ZNF865, ZNF76, LDB1, TOLLIP, RPS6KA2, SETD1B, TAOK2, EPN2, TAF1C, SKI, MAPK8IP3, ACTN4, WIZ, HOXA4, INPPL1, SGSH, RNPEPL1, MED25, HSF1, NOP53, SUFU,
HOMER3, LATS2, FBRSL1, PLCG1, ANAPC2, SCX, XRCC1, GDPD5, TBC1D10B, SHC2, TRAPPC9, LZTS2, NINL, CRTC1, DLGAP4, TECPR2, XAB2, OSBP2, BAHCC1, PDLIM1, PIAS3, FAAP100, SF3A2, FCGRT, ANO8,
PPT2, EHD2, STRN4, TNK2, RPL36A-HNRNPH2, PPP6R1, EBF4, RAVER1, NR2F2, SLC45A3, AKAP8L, CC2D1A, PRR14, DVL3, ZNF142, UQCRFS1P1, GNB3, ZBED3, ARHGAP17, UBN1, AP2A2, DMTN, TMEM259, SLC35E2B, KCND1,
RNF208, ZNF628, ABHD17A, DGKZ, HOXD4, HSPG2, EPN1, NBEAL2, CTC-260F20.3, BICRA, MAML1, MAPK7, ADGRL1, GIT1, MTMR9LP, USP21, PEAR1, MXD4, AHDC1, NUCB1, CIZ1, SRCAP, MED24, CCDC85B, PLXND1,
ZDHHC1, ADCY4, WDR6, RXRB, FBXL19, PPP1R9B, EML3, FOXP4, SIN3B, CAND2, CDIP1, ZNF513, INF2, MED16, SREBF2, MEN1, GIGYF1, EEF1A1P12, ATG9A, RPL5P27, BTBD2, RPL29P7, GATA3, EEF1A1P33, INO80B-WBP1,
EEF1A1P29, GNAI2, ZNF524, ZNF316, BGN, ZNF362, LRP5, GRK2, RP11-183G22.1, FLI1, COASY, WBP2, ORAI1, RPL13P12, HSPA12B, LENG8, MROH1, BMF, NFIC, ZNF575, PLAGL2, CPNE5, LTB4R2, MIMS3P, EEF1A1P22
